Gene list: negative regulation of programmed cell death (GO:0043069)
Species: Caenorhabditis elegans
Database: WormEnrichr library GO Biological Process AutoRIF
Set type: genes linked to the term through PubMed papers that mention both

Genes (40):
- egl-5 (Homeobox protein egl-5)
- daf-16 (Forkhead box protein O)
- hsp-16.2 (Heat shock protein hsp-16.2;SHSP domain-containing protein)
- let-60 (Ras protein let-60)
- egl-1 (Programmed cell death activator egl-1)
- ced-9 (Apoptosis regulator ced-9)
- gld-1 (Female germline-specific tumor suppressor gld-1)
- crn-6 (Cell death-related nuclease 6)
- sir-2.1 (NAD-dependent protein deacetylase sir-2.1)
- mec-3 (Mechanosensory protein 3)
- cey-3 (CSD domain-containing protein)
- lin-32 (Protein lin-32)
- spp-1 (Saposin B-type domain-containing protein)
- rpm-1 (E3 ubiquitin-protein ligase rpm-1)
- gck-1 (Germinal center kinase 1;non-specific serine/threonine protein kinase)
- vps-34 (Phosphatidylinositol 3-kinase catalytic subunit type 3)
- cgh-1 (ATP-dependent RNA helicase cgh-1)
- lst-4 (PX domain-containing protein;Sorting nexin lst-4)
- egl-46 (Transcription factor egl-46)
- tir-1 (ADP-ribosyl cyclase/cyclic ADP-ribose hydrolase;NAD(+) hydrolase tir-1;Sterile alpha and TIR motif-containing protein 1)
- dyn-1 (Dynamin)
- phg-1 (Growth arrest-specific protein 1 homolog)
- fem-3 (Sex-determination protein fem-3)
- ced-3 (Cell death protein 3 subunit p17)
- csp-3 (Non-catalytic caspase homolog csp-3)
- abf-2 (Antibacterial factor-related peptide 2)
- unc-86 (Transcription factor unc-86)
- egl-44 (TEA domain-containing protein;Transcription enhancer factor-like protein egl-44)
- lin-14 (Protein lin-14)
- rab-5 (small monomeric GTPase)
- fsn-1 (F-box/SPRY domain-containing protein 1)
- rsf-1 (Ras association domain-containing protein 1 homolog)
- lys-7 (Lysozyme-like protein 7)
- crn-7 (Cell-death-related nuclease 7)
- mpk-1 (Mitogen-activated protein kinase mpk-1)
- lig-4 (DNA ligase IV)
- ced-4 (Cell death protein 4)
- sem-4 (Spalt-like protein sem-4)
- nlp-29 (QWGYGGY-amide)
- cnc-2 (CaeNaCin (Caenorhabditis bacteriocin))
